Organism: Homo sapiens
Source: Probes & Drugs

Targets (4):
- DDR2 (discoidin domain receptor tyrosine kinase 2): inhibitor; biochemical pActivity 5.69
- PIP4K2C (phosphatidylinositol-5-phosphate 4-kinase type 2 gamma): inhibitor; biochemical pActivity 5.74
- RAF1 (Raf-1 proto-oncogene, serine/threonine kinase): biochemical pActivity 6.6
- RIPK2 (receptor interacting serine/threonine kinase 2): inhibitor; biochemical pActivity 6.23

Compound: GW445012X
